# FOXD4 (forkhead box D4)

Organism: Homo sapiens
Source: ChEA3 tissue library, prostate
Content: genes co-expressed with the factor in samples of this tissue

Co-expressed genes (300):
FOXD4L4, SLC16A6, APLN, PACSIN1, OR8A1, FAM111B, MPHOSPH9, FKBP5, RP11-496I2.5, NAT1, PANX3, CENPN, IQSEC2, MLLT10P1, DNM1L, ALDH3A2, BX255923.2, AMHR2, CERS1, FECH, ASIP, MAGEC2, HNRNPA1P16, ABRACL, SLC38A4,
RP13-16H11.9, PPFIA3, ZNF595, DDX12P, LIMCH1, SSX9P, USP5, GUCY2D, SRRM3, RAB4A, RP11-599J14.2, MAOA, TIMELESS, ARID3C, AC004381.6, SSX6P, CASKIN1, CHPT1, NUP210, SMC1A, PCYT2, CTD-2318O12.1, FMC1-LUC7L2, SEC23B, ATP5MF-PTCD1,
AF277315.13, RP11-551L14.7, FYRD1, ARL1, DIRAS1, RUVBL1, CSAG3, RP11-22B23.1, SLAIN1, DGKQ, NRN1, PARP1, AIFM1, MAGEA2B, GSR, NALF2, EDA, ABCA3, MAGEB2, SLC41A1, CKB, BRI3BP, CS, DUX4L35, ZNF728,
OR8Q1P, CLGN, GLUD1, HSPB1, CTAG1B, LAMC1, CLRN3, APLP1, GFM1, YBX2, CPNE7, HERC3, PFKM, ELAPOR2, MRPS35, CSPG5, DUX4L37, LETM1, ABCD1, HMOX2, OSBP, WSB2, KRAS, ZDHHC23, AC255093.1,
SLITRK6, CRLF1, IGLVV-58, CBLL1, PIERCE1, MAGEF1, HMGCR, CDKN1B, MAGEE1, RP11-1315F8.2, ECI2, CSAG1, RP11-402P6.15, SLC29A2, MAZ, PRPS1, CTAG1A, HAGHL, DHFR, HCN2, CBS, RAB3A, MAGEA3, MAGEA6, IRX5,
NUP133, IRS4, TMEM179, KNOP1P5, NMRAL1, OTULINL, APEX2, MDC1, ZNF729, CTAG2, PRR7, NUP62CL, BRME1, PLPP6, ABCB6, PEX5, SNAPC2, UBE2T, ENOPH1, CAMK2N2, RP11-1217F2.22, VN1R87P, GRSF1, FRG1DP, PXMP2,
VCX3A, CYP2C19, NOP14, NONO, PAICS, MORF4L2, RPS2, CTAGE15, POLD2, TTYH2, BP-2171C21.6, UNC119B, RGS2, PTK2B, SPEF1, FGFRL1, TRIM24, ZNF98, THNSL1, FANCF, TSPYL1, FRG1JP, DNAAF5, PNPO, PDHX,
GFY, ACSL3, NECAP1, MAPK11, NEK2, GTF3C6, SMPD2, MAPK12, MRFAP1, MAGEA2, ACADM, NEMP1, RP11-296A16.1, SLC25A1, C11orf98, SAGE1, TRIM49D1, SLC25A15, RP11-206L10.17, GCHFR, ZNF887P, MLH1, ZNG1A, FH, RP4-725G10.4,
WNT10B, FXR2, SSX3, TSPYL4, MLLT10P2, LA16C-60H5.7, BEX3, PEBP1, NUF2, KATNB1, BNIP3P30, CTXN1, RBM15B, GDF1, CENPH, EPRS1, CBX3, SORD, ERAL1, IMPDH2, NOLC1, MAPK15, ADGRL1, FOXO1B, HSPD1,
OCRL, MLF2, MPC2, EIF4G1, ZNF676, CTD-3187F8.6, RP1-142F18.2, XPO7, TTLL12, ASPHD1, LARS2, PAPSS1, GLYATL1, CCT2, DARS2, JPH3, VPS26B, CITED2, AJM1, PCYOX1L, TRIM53BP, ELK1, RP11-71B7.1, RP11-738O11.13, MLX,
HNRNPA1, RP11-187C18.3, TNPO2, SIGMAR1, RTN4RL1, SPA17, ATPAF1, XAGE1A, VN1R85P, AF146191.6, NDUFS2, NDUFB10, RAB39B, SAXO6, DHX9, RBM10, GBF1, MORC2, MPP2, HDAC2, NKX2-5, PAGR1, DCAF12, CENPU, LMNB1,
SMARCD2, IARS2, VCX, IRX3, CYP2C18, TRIM49D2, TRUB1, EIF4B, SELENOI, TOMM20, RNASE12, TCAF1, CNDP2, IMMT, RGS9BP, TRMT10C, HTR2C, ORC5, ACO2, NXF2, PEG10, PLA2G3, ECHS1, PRDX6, CDK2
